Gene set: SSA1
Species: Saccharomyces cerevisiae
Database: YeastEnrichr library PPI Hubs BioGRID 2018
Set type: interaction partners of the named gene

Genes (718):
ISN1, UIP3, RPT5, RPL13B, YDR338C, AYR1, RPS1A, RPC82, STM1, HOG1, CLN3, ULP2, MCM2, SPT23, VPS54, TOK1, PIS1, RPL21A, HXT1, HXT7, FET5, CKA2, NUP192, MSN4, MES1,
EGO4, KTR6, RVS161, KAP123, RPL7A, HOS3, BFR1, TMA46, BMH2, YER158C, YPL108W, YMD8, MEP3, APE4, HIR3, CWC15, RRP8, ALG1, TIF6, ATG32, RPL10, SIL1, SSE2, GIC1, PAP2,
IDH2, DGK1, IXR1, CUE5, PAN5, ARF1, ESL1, CDC19, EFT1, CLC1, RPS1B, ATG26, YPQ2, LYS2, GSF2, PDS5, VID28, NUP49, PRP43, FUS1, MET12, FTR1, IST2, PST1, KRE28,
UTP10, CPR6, SNC1, HBT1, OPI3, TCB2, RPL19A, THP1, VAM7, UGP1, VMA11, PCL2, SSC1, GSP1, UGA1, NST1, MSE1, YHB1, IGO1, LYS20, YGR016W, NPA3, PEX15, KAP95, CDC48,
BNI1, BBC1, NYV1, CCW12, PSR1, MDY2, POM152, GAS2, NPL6, SEC12, PRM9, MNT3, MSC7, TIM18, TEF1, RPL5, MDM1, TSA1, RPL20A, BCS1, GPI8, MBA1, HFA1, OAC1, VPS35,
SEC8, MCY1, YEF3, UBP6, UBP1, AHC2, ORM2, PTK2, RET3, TSC11, SKY1, HSP60, RPN2, MNN11, NCW1, PXA1, NAP1, OCA4, PDR18, RRB1, URB1, CTF18, TCO89, PER1, CKA1,
SMC2, CST26, RPL9A, NUP42, OPT1, RPS7B, RVB2, AHA1, YHS7, ARX1, CCT6, DCP1, SKI2, SIN3, YDJ1, YBR287W, APL3, YEL025C, PDR5, ADY3, HRB1, RPF2, GNP1, FKS3, MOT2,
RPP0, STI1, TCB1, YOR1, ELO1, OSH2, EAF1, MCA1, JJJ1, TMN2, RPL11A, CSC1, SEC24, SNCA, PAT1, FRA1, PAB1, NVJ1, HSP26, SEC5, FMP10, MLP1, ECM29, VCX1, SEC26,
VPS52, MPP10, DIC1, TPO3, CDC73, ACS2, SFC1, SPC110, FBP1, SAM50, CDC37, ARO2, VAM3, BEM2, METTL21A, HPC2, CDC25, RSC4, HIR2, YOP1, MSH1, NPR1, URA2, LSM1, TFB3,
SAM1, MKT1, RBG1, TOM1, DOP1, NCA2, PMA1, IMP4, SAT4, SSA1, VMA1, QCR10, YCL019W, RPS0A, RPL6B, SSE1, RSP5, CYR1, RAT1, SEI1, NAT2, SOV1, PRP8, WRS1, YKE2,
NCU03539, NMD3, OM45, PGK1, RPL16A, MDM32, PRB1, TOM71, HSC82, PNP1, FAB1, PGI1, IFA38, CBR1, SAK1, MIA40, CAN1, USO1, GID7, POR1, RPA135, RPL1A, COQ5, PDI1, CTK1,
PHO90, RPL12A, FRT2, CDC28, REV1, NDI1, HAL5, NET1, TPO4, UTP7, TRE1, YRA1, DEF1, ALE2, SNA3, TOP1, PUF4, SSA3, TIM44, ELO2, LSB3, RBG2, NOP56, CIT1, YRA2,
URE2, RPS13, ATP1, RPS9B, UBX3, PTH2, VID30, SLS1, KEI1, UBP2, MNN9, SMC1, GIS2, HSE1, DFG5, RAX2, YBT1, PRP4, MMM1, MGA2, ELO3, GYP5, TAZ1, MSS4, IRA2,
TIF35, YGR237C, RLP7, YEH1, BDH1, SKG3, MYO3, PEX13, APM1, RPO21, SSB1, ATG27, EBP2, ANT1, RCL1, RPN10, RPS6A, SHR3, SSD1, TES1, NNF1, SFB3, ERV14, MYO5, ADH7,
NAF1, UTP4, TFB4, ENV11, KES1, LHS1, YCX1, NSA2, MDJ1, EMP47, ESF1, SEC10, SNL1, SIP3, UTP22, SAM2, OTU1, TUF1, REG1, VRL1, CDC55, RPN1, MFM1, CUE1, CAR2,
ERG10, UBC, TOM70, VPS9, MDM34, SBH1, SSA4, GIP3, ALY2, SGT2, MAK21, TRM732, RPL18A, ATG11, COQ3, NUP84, INA1, RIE1, RPS11A, REV3, CPR7, MRPS28, CLG1, UFO1, YNL190W,
TRP3, DLD3, SEC1, EMI2, RPC34, ABF1, SPP382, PRS1, VOA1, HOC1, VPS17, YIG1, STE6, GPP1, KRI1, BSD2, SGE1, CTF4, SSN8, LSC1, DIS3, UBR1, PET9, ADE12, RSC2,
REB1, PCL6, YEL077C, RSC8, HER1, ERP3, COS10, YMR099C, VRG4, CLU1, PMP1, VMA21, HRD1, HSL7, TRX2, OXA1, DIP5, RPN11, RPG1, YPP1, YJR096W, YDL144C, SKN1, MRH4, SEC20,
SNF1, SNF4, ULP1, DPP1, PAA1, DIG1, NCL1, RTT107, DET1, CHC1, BCY1, YEF1, CWH41, VPS3, MLH1, VID22, PHO91, HRK1, VTS1, HFI1, PAH1, SEC15, CNS1, FOL2, RPL4A,
SUP35, RPS18B, SNF8, CYS3, PFK1, RVS167, EFT2, ANP1, GSP2, SHM2, LSP1, STT3, MUP1, SNQ2, MSP1, PDR15, NOB1, FPR3, TAF5, GDE1, SPC105, GGA2, PAM16, YOL075C, BLM10,
XRN1, APOB, BAP2, DBP9, ATP10, ESBP6, SWP1, SSA2, RTN1, NSR1, FES1, HSP82, YCR043C, AIP5, PDR10, ERG4, RET2, ERG6, HSF1, SET6, DSN1, RPS18A, PDR17, MIC60, GTS1,
UBX2, TSR1, KAR2, PDR3, NOP13, PEX29, SEC7, VMR1, PSP2, NUP1, SSB2, ERV29, PIC2, PCA1, NPL3, NCP1, RNR2, ECM16, COX9, SCD6, BRE5, PRP19, SPC2, COX20, VMA4,
SEC23, NUP60, AIR2, RPL17B, TRE2, YNCL0001W, SCM3, VMA2, OLE1, ADH3, PRE1, ILV1, MPH1, UTP13, CCT5, SCS3, PMD1, NIS1, PBP1, YFR006W, BUD6, PWP1, SFM1, IRC22, RPL2A,
BRO1, IKI3, PDR11, TRM44, RPL8B, IRR1, SOF1, SLY1, TFC7, TDH3, RPT1, NSL1, PAL2, SND3, PMP2, SWC5, AMD1, CBP4, OLA1, ERG25, TOM20, PDR12, RPL16B, BIT61, MNN10,
ADE1, PKR1, MID1, SHP1, SYT1, CTK2, ADA2, SPT16, PBR1, ORM1, EAF7, YJL070C, DIE2, VBA5, RRP12, PRT1, SNA2, GCN1, STE50, UBP13, PSG1, SMT3, YNR048W, SEC63, CDC14,
DCW1, NDC80, VID24, ESC1, TPS3, SFL1, VTC3, PNC1, SAN1, THI73, UTP25, CDC33, SOL1, SBP1, HRR25, KAP104, GRX2, ECM14, MRPS5, NOP4, LYS21, NAM2, PRP40, DPM1, NUP116,
MHR1, RPS3, RPB2, RRP46, MFT1, VAC14, CLB2, NUC1, NSP1, PUF3, NUP159, LYP1, ZEO1, YMR045C, ASI3, LYS9, HSP104, PAL1, ILV6, ADP1, CYC2, RPS4A, OM14, NAT3, BPT1,
UBA2, RVB1, DST1, YET3, NAB2, MSD1, TEF2, AKL1, BIG1, TIF1, UBP3, RNR4, MYO1, HRP1, SSO1, NMD2, SKP1, YPT31, HAT1, MLP2, SRO9, KRE6, TRS130, HAP1, WHI3,
VTC2, EMP24, TRS120, RRT14, ERS1, NMA1, GET4, NSG1, RSC3, CFT1, NUP2, TIF3, PER33, AST1, PCL1, SCJ1, SIS1, DHH1
